ccr7
Homo sapiens, Harmonizome dataset GeneRIF Biological Term Annotations

chemokine (C-C motif) receptor 7. The protein encoded by this gene is a member of the G protein-coupled receptor family. This receptor was identified as a gene induced by the Epstein-Barr virus (EBV), and is thought to be a mediator of EBV effects on B lymphocytes. This receptor is expressed in various lymphoid tissues and activates B and T lymphocytes. It has been shown to control the migration of memory T cells to inflamed tissues, as well as stimulate dendritic cell maturation. The chemokine (C-C motif) ligand 19 (CCL19/ECL) has been reported to be a specific ligand of this receptor. Signals mediated by this receptor regulate T cell homeostasis in lymph nodes, and may also function in the activation and polarization of T cells, and in chronic inflammation pathogenesis. Alternative splicing of this gene results in multiple transcript variants. [provided by RefSeq, Sep 2014] (NCBI Entrez Gene Database, 1236)

Set type: biological term
Association: gene-biological term associations from literature-supported statements describing functions of genes
Measurement: association by literature curation

Genes (56):
TNF NR1H3 VEGFD NFKB1 CD27 PTGER4 RELA CCL5 PEG10 PTGS2 S1PR1 ITGB1 MMP9 CCR10 CX3CR1 PIK3CG CCL21 DEFB103A MTOR FLT4 CCL19 ARR3 CXCR5 CD244 CXCR4
CCR6 ACKR4 PRF1 ALK TGFB1 SELL MIR21 ARRB2 PTK2B CXCL13 CMKLR1 CXCR3 CD38 KDR SP1 DEFB103B MAPK8 CCR3 CCR5 NR3C2 MAPK14 ADORA2A PTPRC CCR2 SSTR5
PTGER2 CD68 ITGAE VEGFC CCR7 GZMB
